positive regulation of invasive growth in response to glucose limitation
Aspergillus nidulans FGSC A4, Gene Ontology annotations

Any process that activates or increases the frequency, rate or extent of invasive growth in response to glucose limitation.

Identifier: GO:2000219
Parent terms: is a positive regulation of growth of unicellular organism as a thread of attached cells; is a regulation of invasive growth in response to glucose limitation
Regulates: positively regulates invasive growth in response to glucose limitation
Aspect: biological process
Evidence codes: IEA electronic annotation

Genes annotated directly (1):
- ANIA_02278 (putative RSC complex subunit (Sth1)): involved in, IEA
